Set: tbl2
Organism: Homo sapiens
Source: Harmonizome dataset GeneRIF Biological Term Annotations
Set type: biological term
Association: gene-biological term associations from literature-supported statements describing functions of genes
Measurement: association by literature curation
transducin (beta)-like 2. This gene encodes a member of the beta-transducin protein family. Most proteins of the beta-transducin family are involved in regulatory functions. This protein is possibly involved in some intracellular signaling pathway. This gene is deleted in Williams-Beuren syndrome, a developmental disorder caused by deletion of multiple genes at 7q11.23. [provided by RefSeq, Jul 2008] (NCBI Entrez Gene Database, 26608)

Genes (7):
GALNT2, ANGPTL3, GCKR, TRIB2, APOA5, TBL2, TRIB1
